Organism: Homo sapiens
Source: Harmonizome dataset Rummagene Transcription Factor Associations 2026
Set type: transcription factor
Association: gene-transcription factor associations from automated text-mining of biomedical literature
Measurement: association by text-mining

Genes (28):
- ZNF232 (zinc finger protein 232)
- ZNF236 (zinc finger protein 236)
- ZNF24 (zinc finger protein 24)
- ZNF253 (zinc finger protein 253)
- ZNF254 (zinc finger protein 254)
- ZNF264 (zinc finger protein 264)
- ZNF268 (zinc finger protein 268)
- ZNF274 (zinc finger protein 274)
- ZNF277 (zinc finger protein 277)
- ZNF32 (zinc finger protein 32)
- ZNF337 (zinc finger protein 337)
- ZNF350 (zinc finger protein 350)
- ZNF358 (zinc finger protein 358)
- ZNF410 (zinc finger protein 410)
- ZNF43 (zinc finger protein 43)
- ZNF444 (zinc finger protein 444)
- ZNF473 (zinc finger protein 473)
- ZNF514 (zinc finger protein 514)
- ZNF544 (zinc finger protein 544)
- ZNF7 (zinc finger protein 7)
- ZNF706 (zinc finger protein 706)
- ZNF75D (zinc finger protein 75D)
- ZNF83 (zinc finger protein 83)
- ZNF84 (zinc finger protein 84)
- ZNHIT3 (zinc finger HIT-type containing 3)
- ZP3 (zona pellucida glycoprotein 3)
- ZRSR2 (zinc finger CCCH-type, RNA binding motif and serine/arginine rich 2)
- ZW10 (zw10 kinetochore protein)

Set: PMC12198892-pi-2025-0101-Supplementary-Material.pdf-64-ZNF211_ZNF211
Study: PMC12198892
